Mitochondrial Complex II Deficiency Nuclear Type 1
Homo sapiens, Rat Genome Database disease ontology annotations

Identifier: DOID:9003055
Synonyms: MC2DN1
Parent terms: is a mitochondrial complex II deficiency
Evidence codes: IAGP association of genotype and phenotype

Genes annotated directly (3):
- SDHD (succinate dehydrogenase complex subunit D): IAGP from ClinVar PMID:17102085
- SDHA (succinate dehydrogenase complex flavoprotein subunit A): IAGP from OMIM; IAGP from ClinVar PMID:10721988; IAGP from ClinVar PMID:10746566; 39 more
- SDHAF1 (succinate dehydrogenase complex assembly factor 1): IAGP from ClinVar; IAGP from ClinVar PMID:25741868
